# medial motor column neuron differentiation

Organism: Homo sapiens
Source: Harmonizome dataset GO Biological Process Annotations 2015
Set type: biological process

The process in which differentiating motor neurons in the neural tube acquire the specialized structural and/or functional features of medial motor column neurons. Medial motor column neurons are generated at all rostrocaudal levels and send axons to the axial muscles (medial group) and to the body wall muscles (lateral group). Differentiation includes the processes involved in commitment of a cell to a specific fate. (Gene Ontology, GO_0021526)

Genes (2):
LHX4, LHX3

Link: http://amigo.geneontology.org/amigo/term/GO:0021526
